Curated Gene Ontology annotations of one organism
Evidence codes: EXP inferred from experiment; IDA direct assay; IEP expression pattern; IMP mutant phenotype; IPI physical interaction; ISS sequence or structural similarity

2-oxoglutarate-dependent dioxygenase activity (molecular function, GO:0016706)
- Bm1_53875 (Bifunctional lysine-specific demethylase and histidyl-hydroxylase NO66): enables, ISS

ATP hydrolysis activity (molecular function, GO:0016887)
- P90689 (Actin): enables, ISS

aspartic-type endopeptidase inhibitor activity (molecular function, GO:0019828)
- cpi-2 (Cystatin cpi-2): enables, IDA PMID:15664654

cysteine-type endopeptidase inhibitor activity (molecular function, GO:0004869)
- cpi-2: enables, IDA PMID:15664654; enables, IDA PMID:11301256
- cpi-1 (Cystatin cpi-1): enables, IDA PMID:15664654

fatty acid binding (molecular function, GO:0005504)
- far-1 (Fatty-acid and retinol-binding protein 1): enables, IDA PMID:12106870

fructokinase activity (molecular function, GO:0008865)
- Bm4678 (Hexokinase): enables, EXP PMID:18499511

glucokinase activity (molecular function, GO:0004340)
- Bm4678: enables, EXP PMID:18499511

histone H3K36 demethylase activity (molecular function, GO:0051864)
- Bm1_53875: enables, ISS

histone H3K4me/H3K4me2/H3K4me3 demethylase activity (molecular function, GO:0034647)
- Bm1_53875: enables, ISS

iron ion binding (molecular function, GO:0005506)
- Bm1_53875: enables, ISS

iron-sulfur cluster binding (molecular function, GO:0051536)
- Bm1_36105 (Cytosolic Fe-S cluster assembly factor NUBP1 homolog): enables, ISS

magnesium ion binding (molecular function, GO:0000287)
- Bm1_08695 (Trehalose-phosphatase): enables, IDA PMID:24992307

mannokinase activity (molecular function, GO:0019158)
- Bm4678: enables, EXP PMID:18499511

phosphoglycerate mutase activity (molecular function, GO:0004619)
- ipgm-1 (2,3-bisphosphoglycerate-independent phosphoglycerate mutase): enables, IDA PMID:15234973; enables, EXP PMID:17897734

protein kinase binding (molecular function, GO:0019901)
- JTB (Protein JTB): enables, ISS

retinol binding (molecular function, GO:0019841)
- far-1: enables, IDA PMID:12106870

signaling receptor binding (molecular function, GO:0005102)
- Bm2195 (SHSP domain-containing protein): enables, IPI with UniProtKB:Q13651 PMID:18395809

thioredoxin-dependent peroxiredoxin activity (molecular function, GO:0140824)
- TSA1 (Peroxiredoxin 1): enables, ISS
- tsa-2 (Peroxiredoxin 2): enables, ISS

trehalose-phosphatase activity (molecular function, GO:0004805)
- Bm1_08695: enables, IDA PMID:24992307; enables, IDA PMID:21658361

PeBoW complex (cellular component, GO:0070545)
- Bm1_47965 (Ribosome biogenesis protein WDR12 homolog): part of, ISS

anchoring junction (cellular component, GO:0070161)
- Q17162 (Vinculin): located in, ISS

centrosome (cellular component, GO:0005813)
- JTB: colocalizes with, ISS

cytoplasm (cellular component, GO:0005737)
- Bm1_53365 (Probable spastin homolog Bm1_53365): located in, ISS
- JTB: located in, ISS
- rps-23 (Small ribosomal subunit protein uS12): located in, ISS

cytosol (cellular component, GO:0005829)
- Bm1_36105: located in, ISS

cytosolic small ribosomal subunit (cellular component, GO:0022627)
- rps-23: part of, ISS

endoplasmic reticulum membrane (cellular component, GO:0005789)
- Bm1_54325 (DDRGK domain-containing protein 1): located in, ISS

extracellular region (cellular component, GO:0005576)
- BMBAC01P19.1 (Macrophage migration inhibitory factor homolog): located in, IDA PMID:9826378
- far-1: located in, ISS PMID:12106870

microtubule cytoskeleton (cellular component, GO:0015630)
- Bm1_53365: colocalizes with, ISS

midbody (cellular component, GO:0030496)
- JTB: located in, ISS

nucleus (cellular component, GO:0005634)
- Bm1_53875: located in, ISS

perinuclear region of cytoplasm (cellular component, GO:0048471)
- Bm1_53365: located in, ISS

plasma membrane (cellular component, GO:0005886)
- Q17162: located in, ISS

rough endoplasmic reticulum (cellular component, GO:0005791)
- rps-23: located in, ISS

spindle (cellular component, GO:0005819)
- JTB: colocalizes with, ISS

carbohydrate derivative catabolic process (biological process, GO:1901136)
- Bm1_08695: involved in, IDA PMID:24992307

cytoplasmic translation (biological process, GO:0002181)
- rps-23: involved in, ISS

dephosphorylation (biological process, GO:0016311)
- Bm1_08695: involved in, IDA PMID:24992307

hexose metabolic process (biological process, GO:0019318)
- Bm4678: involved in, IDA PMID:18499511

iron-sulfur cluster assembly (biological process, GO:0016226)
- Bm6838 (Probable cytosolic Fe-S cluster assembly factor Bm6838): involved in, ISS
- Bm1_36105: involved in, ISS

maturation of LSU-rRNA from tricistronic rRNA transcript (SSU-rRNA, 5.8S rRNA, LSU-rRNA) (biological process, GO:0000463)
- Bm1_47965: involved in, ISS

mitotic cell cycle (biological process, GO:0000278)
- JTB: involved in, ISS

mitotic cytokinesis (biological process, GO:0000281)
- JTB: involved in, ISS

negative regulation of DNA-templated transcription (biological process, GO:0045892)
- Bm1_53875: involved in, ISS

nematode larval development (biological process, GO:0002119)
- bma-dpy-18.2 (procollagen-proline 4-dioxygenase): involved in, IMP PMID:23223450
- Bm-CPL-3 (Cathepsin L-like cysteine proteinase): involved in, IMP PMID:25516837
- pdi (Protein disulfide-isomerase): involved in, IMP PMID:23223450
- CPL-6 (Cathepsin L-like cysteine proteinase): involved in, IMP PMID:25516837
- bma-dpy-18.1 (procollagen-proline 4-dioxygenase): involved in, IMP PMID:23223450

positive regulation of protein kinase activity (biological process, GO:0045860)
- JTB: involved in, ISS

response to heat (biological process, GO:0009408)
- HSP70 (Heat shock 70 kDa protein): involved in, IEP PMID:1775166

trehalose biosynthetic process (biological process, GO:0005992)
- Bm1_08695: involved in, IDA PMID:21658361

Organism: Brugia malayi
